# YES1 human kinase ARCHS4 coexpression

Organism: Homo sapiens
Source: Enrichr library ARCHS4 Kinases Coexp
Set type: genes whose expression correlates most with the named gene across public RNA-seq samples
Resource: http://amp.pharm.mssm.edu/archs4

Genes (299):
ADAM9 RAD21 KIF11 LGR4 ITGAV SH3D19 SNX7 MET KIF23 METAP2 SRPK1 KIF5B OPA1 LAPTM4B KIRREL1 ARHGAP12 YWHAZ TNPO1 DSG2 NUDT21 FUBP3 PLEKHA8 STAU1 AHCTF1 FLT1
DIAPH3 RYK VCP CSNK2A1 LRP6 SRSF1 CTNND1 HEATR1 EIF3A FAT1 CDC42BPB YAP1 RCN1 UAP1 CTNNA1 LARP4 PHLDB2 NCKAP1 NEDD1 LAMC1 KIF4A GDI2 WDHD1 ETF1 DEPDC1
BCL6B SQLE MTFR1 HDLBP USP22 WWC2 DOCK1 SEPTIN10 LIN28A HSPA9 PPP4R2 LARS1 TSR1 PLS3 DHX9 MAL2 ZNF664 HDGF JPT2 DBN1 TMPO KTN1 CAPRIN1 SLC25A13 RDX
SYNCRIP IARS2 IDE NUP205 ANKS6 UBA2 ADH5 SFPQ GNPNAT1 PTPN14 TOMM20 BZW1 RBM12 PIK3C2A LMAN1 HYOU1 EIF3B PLOD2 CSE1L ITGA2 QSER1 FZD7 CALR CRIPTO PSMD2
GJA1 EPHB4 NRAS SEPTIN2 ECT2 CCT5 KPNB1 HSP90B1 CKAP5 GMPS MAP4K4 PSME4 SERBP1 PODXL LSM14A PTPN13 ITGB1 HMGN1 RARS1 MELK ESRP1 LMNB2 EPRS1 MAN2A1 DPY19L1
ITPRID2 PAWR MIB1 PRKDC DSC2 G3BP1 NUCKS1 CHML GALNT1 AFAP1L1 SSB CTNNB1 ICE1 PTPN11 LIMA1 NAA50 RAI14 AMOTL1 XPO1 SEPHS1 MLEC ANLN TMEFF1 G3BP2 CTNNAL1
VDAC1 MSH2 NUCLEOLIN AFDN TPX2 TMED2 SLC39A14 SMARCC1 XPOT HNRNPC CHD4 CSDE1 EFNB2 HNRNPU EIF4B LARP1 NAP1L1P1 NPM1 RAD23B MSH6 BUB1B PAICS SH3BP4 CALU HMMR
CLIC4 APP HSP90AB1 LRPPRC PRKCI PUS7 LMNB1 GNG12 RANBP2 TRIM71 DDX21 BCAT1 UBFD1 FERMT2 SAE1 DLG5 COL5A2 TEAD2 ACSL3 ROCK2 CCT3 HECTD1 ABCE1 PKM KIF14
DAG1 KPNA4 VCL ZMYM4 GART DLGAP5 SLC25A24 SMC4 F11R MYO1B NCAPG2 DESI2 TARS1 WASL SPCS3 PRPF40A KDM1A PTGES3 TMOD3 KDR AFG3L2 CDC6 PANK3 EIF4G1 PTPRK
NAP1L1 PTPRG MTHFD1L YBX1 RCC2 ADGRL2 FRAS1 NCAPG HNRNPM ARHGAP29 CCT4 SSRP1 EIF4G2 ABL1 NONO HSD17B4 SSR3 VANGL1 BPNT2 IPO7 ACLY RHOBTB3 KDELR2 PDIA6 TJP1
ARL5B IGF2BP1 SLC38A2 SMARCA5 LIFR UGGT1 SELENOI ENTPD7 USO1 IGF2BP3 HNRNPA2B1 TRIM24 IPO5 NARS1 FZD6 GOLGA4 FXR1 PDIA4 SKP2 L1TD1 SUPT16H SLC39A10 PARD3 PABPC1 CCDC47
TWF1 XRCC5 CCNG1 RRAS2 ANKRD50 TEAD1 MYH10 GLO1 CBX3 NLN ACACA CLTC IARS1 TM9SF3 PALS1 ARHGAP11A MAPK6 SLC16A1 BUB1 CCT8 CCT6A SINHCAF YWHAE HSPD1
